GO term: dGTPase activity
Species: Bos taurus
Database: Gene Ontology annotations
Description: Catalysis of the reaction: dGTP + H2O = 2'-deoxyguanosine + 2 H+ + triphosphate.
Identifier: GO:0008832
Synonyms: deoxyguanosinetriphosphate triphosphohydrolase activity
Parent terms: is a triphosphoric monoester hydrolase activity
Aspect: molecular function
Evidence codes: IBA biological aspect of ancestor; IEA electronic annotation; ISS sequence or structural similarity

Genes annotated directly (1):
- SAMHD1 (SAM and HD domain containing deoxynucleoside triphosphate triphosphohydrolase 1): enables, ISS; IBA; IEA
